Organism: Drosophila melanogaster
Source: Alliance of Genome Resources curated wild-type expression

Genes expressed here (8):
- cas (castor): (embryonic stage 11, immunohistochemistry) PMID:11071757; (embryonic stage 10, in situ reporter) PMID:1339340; 2 more
- Dbx (Dbx): (larval stage, immunohistochemistry) PMID:26975248; (embryonic stage, immunohistochemistry) PMID:26975248
- en (engrailed): (larval stage, immunohistochemistry) PMID:26975248; (embryonic stage 10, protein expression) PMID:1295739; 3 more
- gsb-n (gooseberry-neuro): (embryonic stage 11, immunohistochemistry) PMID:18493305
- H15 (H15): (embryonic stage, immunohistochemistry) PMID:26975248; (larval stage, immunohistochemistry) PMID:26975248
- klu (klumpfuss): (embryonic stage 11, immunohistochemistry) PMID:9192868
- unc-4 (unc-4): (larval stage, immunohistochemistry) PMID:26975248; (embryonic stage, immunohistochemistry) PMID:26975248
- vnd (ventral nervous system defective): (embryonic stage 11, RNA in situ) PMID:9832512

Structure: neuroblast NB6-1
Neuroblast that delaminates in the third wave and generates primary interneurons in every thoracic and abdominal segment and additionally generates a motorneuron in segment T1 (Schmid et al., 1999). In the embryo, one of these cells can be found in each hemisegment from S1-A8 (Birkholz et al., 2013; Urbach et al., 2016). In the larva, it resumes proliferation in segments S3 to A1 (Lacin and Truman, 2016). The neurons that develop from this neuroblast after larval hatching form postembryonic lineage 12 (Lacin and Truman, 2016).
Identifier: FBbt:00001398
Synonyms: lineage 12 neuroblast; lineage NB6-1 neuroblast; NB 12; neuroblast 12; neuroblast NB6-1
Parent terms: is a stage 3 neuroblast; is a segmentally-repeated neuroblast
